Organism: Homo sapiens
Source: ChEA3 tissue library, circulatory
Content: genes co-expressed with the factor in samples of this tissue

Co-expressed genes (300):
CREB3L1, ALDH1L2, TEAD3, MSC, COL1A2, DACT1, ADAMTS2, COL16A1, LGALS3BP, COL1A1, GLI2, MXRA8, LOXL1, TSHZ3, ARHGEF40, KCTD11, SSC5D, ARNT2, FGF11, ITGA11, MEIS3, DENND2B, COL6A2, EMILIN1, FAS,
CACNG7, DIPK1A, ORMDL3, SH3PXD2A, RUNX2, LARP6, TGFBI, HERPUD1, OSMR, NXPH4, SLC6A9, PRR16, FAM168A, ADCY7, UST, BRSK1, MACROH2A2, RP11-48O20.5, EPHB3, SELENOM, VASN, THBS2, ITM2C, COL6A1, GRAMD2B,
SHOX2, TM6SF2, SEMA3C, FAM231D, PDLIM2, ASNS, MRAS, B3GNT9, HDDC2, RECK, GLIS3, NFIX, SLC2A10, SIPA1L1, PKDCC, ALDH3B1, FBN1, CFAP300, CERCAM, TAGLN, ZKSCAN7, TMEM198, ADM2, ITGBL1, COL6A3,
MFAP5, ADAM12, CHPF, SH3KBP1, SMIM10L2B, PCOLCE, NTF4, SYNC, GPR176, SV2A, TPBG, GPC6, CCDC80, HEPH, GARS1, TSKS, C1orf198, UNC5B, B4GALT1, PHGDH, COL3A1, ATP6AP2, FKBP10, GSDME, PCDHGB5,
ACOX2, MTHFD2, LMO4, B4GALT4, CLEC11A, CHAC1, C11orf24, MRC2, CMKLR2, RP11-29H23.5, CCDC89, ARHGEF25, INHBE, COPZ2, UMAD1, C22orf46P, PPIEL, KDELR3, HEG1, PODNL1, ANKRD13A, PRKD1, SLC1A5, AC245100.1, CYTH3,
URI1, DNAJC22, STC2, ATP6V1B1, SLC13A3, LRP12, GGT7, NPAS4, TUFT1, RAB31, TNFAIP6, HAPLN4, NPTN, PIP4P2, SH2D4A, JAKMIP3, SERPINE2, BHLHE41, SNX24, HLCS, PJA1, SGCE, FZD2, ZHX3, SFT2D1,
CDH2, ADAMTS12, LOX, FBXL22, SEZ6L2, C1QTNF1, PID1, MID1IP1, AEBP1, NRBF2, EFEMP2, STBD1, HFE, CEMIP, FBLN5, TPST1, TRIM61, OLFML3, LRP1, GLIPR2, CD200, ECM1, ARHGAP1, NR3C1, FRMPD4,
NDFIP2, MAP1A, PCK2, TNS3, CCDC8, RUNX1, MXRA7, DLG5, RP11-438L7.3, C1S, CTH, BAG2, LMO7, ARL4D, CIMAP1C, TEAD1, C1R, PRKCA, MFAP3L, PTGIS, CYS1, PIM1, TTPAL, PRRX1, THY1,
MAPRE3, ASS1, MPZL1, LURAP1L, INHA, PRKCI, PSAT1, NOTCH2, FKBP9, GFPT2, GLT8D2, RTL3, IRS1, THPO, LOXL3, STK38, SNAI2, EDA2R, RGS10, ASB1, RABGEF1, RNF112, MR1, TPM2, CLMP,
CDK14, WNK4, IGFBP6, BACE1, EPS8L2, CTIF, TSEN15, RP11-1212A22.4, ASPHD1, CDKN2B, JDP2, EDIL3, GLIS1, SNX30, C3, ZFHX4, CEBPB, PTK2B, RP11-301M17.1, CNN1, GXYLT2, MSX2, ADPGK, SPRED2, TAFA5,
FBLN2, PRKAB2, MBOAT2, STAM, PIANP, MYADM, NIPA1, AZIN2, NBPF10, KIF26B, CARS1, KIRREL3, KIRREL1, SORCS2, VLDLR, RHBDD1, NFKBIZ, MFF, ELOVL3, CNST, NKX3-2, GLIPR1, CNTNAP1, DERL1, GOPC,
SMARCD3, CFB, AC098614.2, NDEL1, FAM229B, SMIM20, AKT2, SIAH2, CLDN12, ADGRB2, PKD2, CYB5R2, SLC67A1, SEC24D, SESN2, SERPINH1, FICD, MAP6, LGALS3, NT5C2, CA12, SIDT2, CALD1, C3orf18, SNX33

Transcription factor: VDR (vitamin D receptor)
